# decreased circulating creatinine level

Organism: Mus musculus
Source: Mouse Genome Informatics, Mammalian Phenotype annotations of single-gene genotypes

less than the normal blood concentration of this product of creatine catabolism; abnormal levels indicative of renal dysfunction

Genes whose perturbation gives this phenotype (112):
- 2610318N02Rik (RIKEN cDNA 2610318N02 gene): 2610318N02Rik<tm1b(EUCOMM)Wtsi>/2610318N02Rik<tm1b(EUCOMM)Wtsi>
- Abce1 (ATP-binding cassette, sub-family E member 1): Abce1<tm1b(EUCOMM)Hmgu>/Abce1<+>
- Acss2 (acyl-CoA synthetase short-chain family member 2): Acss2<em22Gpt>/Acss2<em22Gpt> PMID:38515158
- Adora3 (adenosine A3 receptor): Adora3<tm1Jbsn>/Adora3<tm1Jbsn> PMID:12388399
- Adss2 (adenylosuccinate synthase 2): Adss2<tm1b(EUCOMM)Wtsi>/Adss2<+>
- Angel1 (angel homolog 1): Angel1<tm1(NCOM)Cmhd>/Angel1<tm1(NCOM)Cmhd>
- Ap2a1 (adaptor-related protein complex 2, alpha 1 subunit): Ap2a1<em1(IMPC)J>/Ap2a1<em1(IMPC)J>
- Arl5c (ADP-ribosylation factor-like 5C): Arl5c<tm1.1(KOMP)Vlcg>/Arl5c<tm1.1(KOMP)Vlcg>
- Bach2 (BTB and CNC homology, basic leucine zipper transcription factor 2): Bach2<tm1a(EUCOMM)Wtsi>/Bach2<tm1a(EUCOMM)Wtsi>; Bach2<tm1b(EUCOMM)Wtsi>/Bach2<tm1b(EUCOMM)Wtsi>
- Bmp10 (bone morphogenetic protein 10): Bmp10<tm3b(EUCOMM)Hmgu>/Bmp10<+>
- Bsnd (barttin CLCNK type accessory beta subunit): Bsnd<tm1Suc>/Bsnd<tm1Suc> PMID:21593186
- Casq1 (calsequestrin 1): Casq1<tm1b(EUCOMM)Wtsi>/Casq1<tm1b(EUCOMM)Wtsi>
- Ccr2 (C-C motif chemokine receptor 2): Ccr2<tm1Mae>/Ccr2<tm1Mae> PMID:18843253
- Cd44 (CD44 antigen): Cd44<tm1Mak>/Cd44<tm1Mak> PMID:15901765
- Cit (citron): Cit<tm1a(KOMP)Wtsi>/Cit<+>
- Cmtr2 (cap methyltransferase 2): Cmtr2<tm1.1(KOMP)Vlcg>/Cmtr2<+>
- Cog2 (component of oligomeric golgi complex 2): Cog2<tm1a(KOMP)Wtsi>/Cog2<+>
- Cox19 (cytochrome c oxidase assembly protein 19): Cox19<tm1b(EUCOMM)Hmgu>/Cox19<+>
- Cspp1 (centrosome and spindle pole associated protein 1): Cspp1<em1(IMPC)J>/Cspp1<em1(IMPC)J>
- Cstb (cystatin B): Cstb<tm1b(EUCOMM)Wtsi>/Cstb<tm1b(EUCOMM)Wtsi>
- Cth (cystathionine gamma lyase): Cth<tm1Iish>/Cth<tm1Iish> PMID:20566639
- Cxcr3 (C-X-C motif chemokine receptor 3): Cxcr3<tm1Raks>/Cxcr3<tm1Raks> PMID:19734217
- Cxcr4 (C-X-C motif chemokine receptor 4): Cxcr4<em1(IMPC)Mbp>/Cxcr4<+>
- Cxxc4 (CXXC finger 4): Cxxc4<em1(IMPC)J>/Cxxc4<em1(IMPC)J>
- Cyria (CYFIP related Rac1 interactor A): Cyria<em1(IMPC)Hmgu>/Cyria<em1(IMPC)Hmgu>
- Dbndd2 (dysbindin domain containing 2): Dbndd2<tm1b(EUCOMM)Wtsi>/Dbndd2<tm1b(EUCOMM)Wtsi>
- Dgke (diacylglycerol kinase, epsilon): Dgke<em1(IMPC)Tcp>/Dgke<em1(IMPC)Tcp>
- Dgkh (diacylglycerol kinase, eta): Dgkh<em1(IMPC)J>/Dgkh<em1(IMPC)J>
- Dhfr (dihydrofolate reductase): Dhfr<tm1b(EUCOMM)Wtsi>/Dhfr<+>
- Dnase1 (deoxyribonuclease I): Dnase1<tm1Tmo>/Dnase1<tm1Tmo> PMID:15647342
- Dusp3 (dual specificity phosphatase 3 (vaccinia virus phosphatase VH1-related)): Dusp3<tm1a(KOMP)Wtsi>/Dusp3<tm1a(KOMP)Wtsi>
- Efr3b (EFR3 homolog B): Efr3b<em1(IMPC)Mbp>/Efr3b<em1(IMPC)Mbp>
- Ehmt1 (euchromatic histone methyltransferase 1): Ehmt1<tm1b(EUCOMM)Hmgu>/Ehmt1<+>
- Eomes (eomesodermin): Eomes<tm1b(EUCOMM)Wtsi>/Eomes<+>
- Exph5 (exophilin 5): Exph5<tm1b(EUCOMM)Wtsi>/Exph5<tm1b(EUCOMM)Wtsi>
- F10 (coagulation factor X): F10<tm1b(EUCOMM)Hmgu>/F10<+>
- Fam185a (family with sequence similarity 185, member A): Fam185a<em1(IMPC)Ccpcz>/Fam185a<em1(IMPC)Ccpcz>
- Fbln7 (fibulin 7): Fbln7<tm1.1Hiya>/Fbln7<tm1.1Hiya> PMID:29730503
- Fgd3 (FYVE, RhoGEF and PH domain containing 3): Fgd3<em1(IMPC)Ccpcz>/Fgd3<em1(IMPC)Ccpcz>
- Frey1 (Frey regulator of sperm-oocyte fusion 1): Frey1<tm1.1(KOMP)Vlcg>/Frey1<tm1.1(KOMP)Vlcg>
- Fut4 (fucosyltransferase 4): Fut4<em1(IMPC)Ics>/Fut4<em1(IMPC)Ics>
- Gamt (guanidinoacetate methyltransferase): Gamt<tm1Isb>/Gamt<tm1Isb> PMID:15028668
- Gba2 (glucosidase beta 2): Gba2<tm1a(EUCOMM)Wtsi>/Gba2<tm1a(EUCOMM)Wtsi>
- Gm12610 (predicted gene 12610): Gm12610<em1Rwan>/Gm12610<em1Rwan> PMID:35906216
- Gorasp1 (golgi reassembly stacking protein 1): Gorasp1<tm1b(KOMP)Wtsi>/Gorasp1<+>
- Gpc4 (glypican 4): Gpc4<tm2b(EUCOMM)Wtsi>/Y
- Gpcpd1 (glycerophosphocholine phosphodiesterase 1): Gpcpd1<em1(IMPC)Tcp>/Gpcpd1<+>
- Hip1 (huntingtin interacting protein 1): Hip1<em1(IMPC)Hmgu>/Hip1<em1(IMPC)Hmgu>
- Hmgn1 (high mobility group nucleosomal binding domain 1): Hmgn1<em1(IMPC)Ics>/Hmgn1<em1(IMPC)Ics>
- Hnf4a (hepatic nuclear factor 4, alpha): Hnf4a<tm1b(EUCOMM)Hmgu>/Hnf4a<+>
- Hoxa2 (homeobox A2): Hoxa2<tm1b(EUCOMM)Wtsi>/Hoxa2<+>
- Il10 (interleukin 10): Il10<tm1Cgn>/Il10<tm1Cgn> PMID:15362035
- Il1r1 (interleukin 1 receptor, type I): Il1r1<tm1Imx>/Il1r1<tm1Imx> PMID:9555664
- Ints10 (integrator complex subunit 10): Ints10<tm1b(KOMP)Wtsi>/Ints10<+>
- Ly6g6d (lymphocyte antigen 6 family member G6D): Ly6g6d<tm1b(EUCOMM)Hmgu>/Ly6g6d<tm1b(EUCOMM)Hmgu>
- Mab21l2 (mab-21-like 2): Mab21l2<em1(IMPC)Mbp>/Mab21l2<+>
- Mep1b (meprin 1 beta): Mep1b<tm1Bond>/Mep1b<tm1Bond> PMID:18172000
- Micos13 (mitochondrial contact site and cristae organizing system subunit 13): Micos13<tm1.1(KOMP)Vlcg>/Micos13<+>
- Mirc33: Mirc33<tm1.1Wtsi>/Mirc33<tm1.1Wtsi> PMID:30346946
- Mr1 (major histocompatibility complex, class I-related): Mr1<em1(IMPC)H>/Mr1<em1(IMPC)H>
- Mrpl39 (mitochondrial ribosomal protein L39): Mrpl39<em1(IMPC)J>/Mrpl39<+>
- Mrps18c (mitochondrial ribosomal protein S18C): Mrps18c<tm1.1(KOMP)Vlcg>/Mrps18c<+>
- Mrps22 (mitochondrial ribosomal protein S22): Mrps22<tm1.1(KOMP)Vlcg>/Mrps22<+>
- Mtpap (mitochondrial poly(A) polymerase): Mtpap<tm1.1(KOMP)Vlcg>/Mtpap<+>
- Myo10 (myosin X): Myo10<tm2(KOMP)Wtsi>/Myo10<tm2(KOMP)Wtsi>
- Myoz1 (myozenin 1): Myoz1<tm1b(EUCOMM)Hmgu>/Myoz1<tm1b(EUCOMM)Hmgu>
- Nedd4 (neural precursor cell expressed, developmentally down-regulated 4): Nedd4<tm2b(EUCOMM)Hmgu>/Nedd4<+>
- Orc6 (origin recognition complex, subunit 6): Orc6<em1(IMPC)J>/Orc6<+>
- Pank4 (pantothenate kinase 4): Pank4<em1(IMPC)Kmpc>/Pank4<em1(IMPC)Kmpc>
- Parp1 (poly (ADP-ribose) polymerase family, member 1): Parp1<tm1Zqw>/Parp1<tm1Zqw> PMID:15494543
- Pawr (pro-apoptotic WT1 regulator): Pawr<tm1b(EUCOMM)Wtsi>/Pawr<+>
- Pbrm1 (polybromo 1): Pbrm1<tm1b(EUCOMM)Wtsi>/Pbrm1<+>
- Pdpr (pyruvate dehydrogenase phosphatase regulatory subunit): Pdpr<tm1b(EUCOMM)Wtsi>/Pdpr<tm1b(EUCOMM)Wtsi>
- Phykpl (5-phosphohydroxy-L-lysine phospholyase): Phykpl<tm1a(EUCOMM)Wtsi>/Phykpl<tm1a(EUCOMM)Wtsi>
- Pik3cb (phosphatidylinositol-4,5-bisphosphate 3-kinase catalytic subunit beta): Pik3cb<tm1a(EUCOMM)Wtsi>/Pik3cb<+>
- Pik3r2 (phosphoinositide-3-kinase regulatory subunit 2): Pik3r2<tm1e(KOMP)Wtsi>/Pik3r2<tm1e(KOMP)Wtsi>
- Psip1 (PC4 and SFRS1 interacting protein 1): Psip1<em1(IMPC)J>/Psip1<+>
- Rab4a (RAB4A, member RAS oncogene family): Rab4a<tm1b(EUCOMM)Hmgu>/Rab4a<tm1b(EUCOMM)Hmgu>
- Rasal3 (RAS protein activator like 3): Rasal3<tm1b(EUCOMM)Hmgu>/Rasal3<tm1b(EUCOMM)Hmgu>
- Rev3l (REV3 like, DNA directed polymerase zeta catalytic subunit): Rev3l<tm1b(EUCOMM)Hmgu>/Rev3l<+>
- Selenbp1 (selenium binding protein 1): Selenbp1<tm1b(KOMP)Wtsi>/Selenbp1<tm1b(KOMP)Wtsi>
- Serpina3k (serine (or cysteine) peptidase inhibitor, clade A, member 3K): Serpina3k<em1(IMPC)J>/Serpina3k<em1(IMPC)J> PMID:37175519
- Sh2d5 (SH2 domain containing 5): Sh2d5<tm1a(EUCOMM)Wtsi>/Sh2d5<tm1a(EUCOMM)Wtsi>
- Slc12a1 (solute carrier family 12, member 1): Slc12a1<urehr3>/Slc12a1<urehr3> PMID:20219826
- Slc16a2 (solute carrier family 16 (monocarboxylic acid transporters), member 2): Slc16a2<tm1a(KOMP)Wtsi>/Slc16a2<tm1a(KOMP)Wtsi>
- Slc34a2 (solute carrier family 34 (sodium phosphate), member 2): Slc34a2<tm1Sega>/Slc34a2<+> PMID:21816756
- Slc4a5 (solute carrier family 4, sodium bicarbonate cotransporter, member 5): Slc4a5<tm1.1Boet>/Slc4a5<tm1.1Boet> PMID:22082831
- Smad3 (SMAD family member 3): Smad3<tm1Par>/Smad3<tm1Par> PMID:21525133; Smad3<tm1Sche>/Smad3<tm1Sche> PMID:17804483
- Spatc1l (spermatogenesis and centriole associated 1 like): Spatc1l<em1(IMPC)H>/Spatc1l<em1(IMPC)H>
- Srprb (signal recognition particle receptor, B subunit): Srprb<tm2b(EUCOMM)Hmgu>/Srprb<+>
- St6galnac2 (ST6 (alpha-N-acetyl-neuraminyl-2,3-beta-galactosyl-1,3)-N-acetylgalactosaminide alpha-2,6-sialyltransferase 2): St6galnac2<tm1.1Cfg>/St6galnac2<tm1.1Cfg> PMID:23118208
- Stk26 (serine/threonine kinase 26): Stk26<tm1b(EUCOMM)Hmgu>/Stk26<tm1b(EUCOMM)Hmgu>
- Syk (spleen tyrosine kinase): Syk<tm2.1(ZAP70)Fkfr>/Syk<tm2.1(ZAP70)Fkfr> PMID:22728826
- Taco1 (translational activator of mitochondrially encoded cytochrome c oxidase I): Taco1<em1(IMPC)J>/Taco1<em1(IMPC)J>
- Tbr1 (T-box brain transcription factor 1): Tbr1<tm1.1(KOMP)Mbp>/Tbr1<+>
- Tex2 (testis expressed gene 2): Tex2<em1(IMPC)J>/Tex2<em1(IMPC)J>
- Tmeff2 (transmembrane protein with EGF-like and two follistatin-like domains 2): Tmeff2<em1(IMPC)Hmgu>/Tmeff2<+>
- Tnfrsf1b (tumor necrosis factor receptor superfamily, member 1b): Tnfrsf1b<tm1a(EUCOMM)Wtsi>/Tnfrsf1b<tm1a(EUCOMM)Wtsi>
- Tpgs2 (tubulin polyglutamylase complex subunit 2): Tpgs2<tm1.1(KOMP)Vlcg>/Tpgs2<tm1.1(KOMP)Vlcg>
- Trank1 (tetratricopeptide repeat and ankyrin repeat containing 1): Trank1<em1(IMPC)J>/Trank1<em1(IMPC)J>
- Trap1 (TNF receptor-associated protein 1): Trap1<Gt(E150H04)Wrst>/Trap1<Gt(E150H04)Wrst> PMID:25088416; Trap1<em1(IMPC)Mbp>/Trap1<em1(IMPC)Mbp>
- Trub1 (TruB pseudouridine (psi) synthase family member 1): Trub1<tm1b(EUCOMM)Hmgu>/Trub1<tm1b(EUCOMM)Hmgu>
- Ttc39b (tetratricopeptide repeat domain 39B): Ttc39b<tm1e(EUCOMM)Wtsi>/Ttc39b<tm1e(EUCOMM)Wtsi>
- Usp38 (ubiquitin specific peptidase 38): Usp38<tm1b(EUCOMM)Hmgu>/Usp38<tm1b(EUCOMM)Hmgu>
- Wdr83 (WD repeat domain containing 83): Wdr83<tm1Guwo>/Wdr83<+> PMID:19726548
- Wscd2 (WSC domain containing 2): Wscd2<em1(IMPC)J>/Wscd2<em1(IMPC)J>
- Zfp13 (zinc finger protein 13): Zfp13<tm1a(EUCOMM)Hmgu>/Zfp13<tm1a(EUCOMM)Hmgu>
- Zfp503 (zinc finger protein 503): Zfp503<em1(IMPC)Mbp>/Zfp503<+>
- Zfp551 (zinc finger protein 551): Zfp551<em1(IMPC)J>/Zfp551<em1(IMPC)J>
- Zfp558 (zinc finger protein 558): Zfp558<em1(IMPC)Mbp>/Zfp558<em1(IMPC)Mbp>
- Zfp612 (zinc finger protein 612): Zfp612<em1(IMPC)J>/Zfp612<em1(IMPC)J>
- Zfp692 (zinc finger protein 692): Zfp692<em1(IMPC)J>/Zfp692<em1(IMPC)J>

Identifier: MP:0005554
Synonyms: reduced circulating creatinine level
Parent terms: is a abnormal circulating creatinine level; is a decreased circulating amino acid level
